Organism: Homo sapiens
Source: miEAA, miRTarBase mature

microRNAs (11):
- hsa-miR-1253
- hsa-miR-133b
- hsa-miR-141-5p
- hsa-miR-30a-5p
- hsa-miR-3180-5p
- hsa-miR-3915
- hsa-miR-3928-3p
- hsa-miR-5197-3p
- hsa-miR-520a-5p
- hsa-miR-525-5p
- hsa-miR-8084

microRNA set: FOXL2
